# Golgi lumen

Organism: Saccharomyces cerevisiae S288C
Source: Gene Ontology annotations
Aspect: cellular component
Evidence codes: EXP inferred from experiment; IBA biological aspect of ancestor; IDA direct assay; IEA electronic annotation

The volume enclosed by the membranes of any cisterna or subcompartment of the Golgi apparatus, including the cis- and trans-Golgi networks.

Genes annotated directly (4):
- GRX6 (glutathione-disulfide reductase GRX6): is active in, IBA | located in, IDA PMID:18400945; IEA
- RUD3 (Rud3p): located in, IEA
- PSG1 (Psg1p): located in, EXP PMID:28727280; IEA
- GRX7 (glutathione-disulfide reductase GRX7): is active in, IBA | located in, IDA PMID:18400945; IEA

Identifier: GO:0005796
Synonyms: Golgi apparatus lumen
Parent terms: is a intracellular organelle lumen; part of Golgi apparatus
